# snoRNA binding

Organism: Schizosaccharomyces pombe
Source: Gene Ontology annotations
Aspect: molecular function
Evidence codes: IBA biological aspect of ancestor; IDA direct assay; IEA electronic annotation; IPI physical interaction; ISM sequence model; ISO sequence orthology; ISS sequence or structural similarity

Binding to a small nucleolar RNA.

Genes annotated directly (10):
- nop14 (U3 snoRNP protein Nop14): enables, ISO; ISS
- utp16 (U3 snoRNP-associated protein Utp16): enables, IEA; ISO
- utp6 (U3 snoRNP-associated protein Utp6): enables, IEA
- naf1 (snoRNP assembly factor Naf1): enables, ISM
- nop10 (snoRNP complex protein): enables, IEA
- utp14 (U3 snoRNP protein Utp14): contributes to, ISO
- seb1 (poly(A)site selection protein Seb1): enables, IDA PMID:24013500
- bmc1 (Bin3 family regulator): enables, IPI with sno530 PMID:37403782; IPI with snoZ30 PMID:37403782
- nop58 (U3 snoRNP protein Nop58): enables, IEA; IBA
- nop56 (U3 snoRNP protein Nop56): enables, IEA; IBA

Genes annotated directly: enables, ISO (14):
- utp3 (U3 snoRNP-associated protein Utp3)
- nan1 (U3 snoRNP-associated protein Nan1)
- utp5 (U3 snoRNP-associated protein Utp5)
- utp22 (Nrap domain-containing protein)
- utp11 (U3 snoRNP-associated protein Utp11)
- utp8 (protein Utp8)
- pwp2 (U3 snoRNP-associated protein Utp1)
- slx9 (ribosome biogenesis protein)
- utp20 (U3 snoRNP protein Utp20)
- rrp5 (U3 snoRNP-associated protein Rrp5)
- utp15 (U3 snoRNP protein Utp15)
- utp7 (U3 snoRNP-associated protein Utp7)
- utp4 (U3 snoRNP protein Utp4)
- sof1 (U3 snoRNP-associated protein Sof1)

Genes annotated directly: enables, IBA (7):
dip2, enp1, imp3, imp4, sap61, sde2, utp10

Further genes annotated to more specific terms (6):
cbf5 gar1 nhp2 rrp9 utp13 utp25

Identifier: GO:0030515
Parent terms: is a RNA binding
Child terms with annotated genes: U3 snoRNA binding (5); box H/ACA snoRNA binding (4)
